Mucopolysaccharidosis type 4A ORPHA:309297
Homo sapiens, Enrichr library Orphanet Augmented 2021

Set type: genes associated with a disease
Resource: http://www.orphadata.org/

Genes (101):
- MVP (major vault protein)
- SPNS1 (SPNS lysolipid transporter 1, lysophospholipid)
- RABEP2 (rabaptin, RAB GTPase binding effector protein 2)
- TAPBP (TAP binding protein)
- STK11IP (serine/threonine kinase 11 interacting protein)
- ARRDC1 (arrestin domain containing 1)
- STX4 (syntaxin 4)
- LRP10 (LDL receptor related protein 10)
- TCF25 (TCF25 ribosome quality control complex subunit)
- MAN2B2 (mannosidase alpha class 2B member 2)
- EML3 (EMAP like 3)
- SLC8B1 (solute carrier family 8 member B1)
- FHIP2B (FHF complex subunit HOOK interacting protein 2B)
- MCOLN1 (mucolipin TRP cation channel 1)
- CLCN7 (Cl-/H+ antiporter 7)
- UNC93B1 (unc-93B1 regulator of TLR signaling)
- G6PD (glucose-6-phosphate dehydrogenase)
- IL17RA (interleukin 17 receptor A)
- MAN1B1 (mannosidase alpha class 1B member 1)
- IDUA (alpha-L-iduronidase)
- WDR81 (WD repeat domain 81)
- TNFRSF1A (TNF receptor superfamily member 1A)
- CSNK1D (casein kinase 1 delta)
- ABCD1 (ATP binding cassette subfamily D member 1)
- GNPTG (N-acetylglucosamine-1-phosphate transferase subunit gamma)
- MGAT1 (alpha-1,3-mannosyl-glycoprotein 2-beta-N-acetylglucosaminyltransferase)
- SHKBP1 (SH3KBP1 binding protein 1)
- SLC9A8 (solute carrier family 9 member A8)
- LMF2 (lipase maturation factor 2)
- GALNS (galactosamine (N-acetyl)-6-sulfatase)
- TEPSIN (TEPSIN adaptor related protein complex 4 accessory protein)
- GAK (cyclin G associated kinase)
- MAP3K11 (mitogen-activated protein kinase kinase kinase 11)
- SBNO2 (strawberry notch homolog 2)
- ABCC10 (ATP binding cassette subfamily C member 10)
- PLEKHM1 (pleckstrin homology and RUN domain containing M1)
- POFUT2 (protein O-fucosyltransferase 2)
- NAGLU (N-acetyl-alpha-glucosaminidase)
- MAN2B1 (mannosidase alpha class 2B member 1)
- WWP2 (WW domain containing E3 ubiquitin protein ligase 2)
- TBC1D2 (TBC1 domain family member 2)
- NAGPA (N-acetylglucosamine-1-phosphodiester alpha-N-acetylglucosaminidase)
- TRAPPC14 (trafficking protein particle complex subunit 14)
- VPS9D1 (VPS9 domain containing 1)
- SLC35C1 (solute carrier family 35 member C1)
- SLC39A13 (solute carrier family 39 member 13)
- RHBDF2 (rhomboid 5 homolog 2)
- SCAMP4 (secretory carrier membrane protein 4)
- TBC1D10A (TBC1 domain family member 10A)
- GAA (alpha glucosidase)
- CTSD (cathepsin D)
- AMDHD2 (amidohydrolase domain containing 2)
- SLC38A10 (solute carrier family 38 member 10)
- GRN (granulin precursor)
- ARSA (arylsulfatase A)
- TMEM127 (transmembrane protein 127)
- PGAP6 (post-GPI attachment to proteins 6)
- SGSH (N-sulfoglucosamine sulfohydrolase)
- ALDH3B1 (aldehyde dehydrogenase 3 family member B1)
- PCNX3 (pecanex 3)
- MROH1 (maestro heat like repeat family member 1)
- TCIRG1 (T cell immune regulator 1, ATPase H+ transporting V0 subunit a3)
- SLC67A1 (solute carrier family 67 member 1)
- SLC75A1 (solute carrier family 75 member 1)
- VASP (vasodilator stimulated phosphoprotein)
- HM13 (histocompatibility minor 13)
- ZYX (zyxin)
- AP5B1 (adaptor related protein complex 5 subunit beta 1)
- ARHGEF1 (Rho guanine nucleotide exchange factor 1)
- CYBC1 (cytochrome b-245 chaperone 1)
- NPEPL1 (aminopeptidase like 1)
- SLC16A3 (solute carrier family 16 member 3)
- MED15 (mediator complex subunit 15)
- CLN3 (CLN3 lysosomal/endosomal transmembrane protein, battenin)
- SSH3 (slingshot protein phosphatase 3)
- BCL3 (BCL3 transcription coactivator)
- AP5Z1 (adaptor related protein complex 5 subunit zeta 1)
- DPP9 (dipeptidyl peptidase 9)
- FRMD8 (FERM domain containing 8)
- MBOAT7 (membrane bound acylglycerophosphatidylinositol O-acyltransferase MBOAT7)
- CHPF2 (chondroitin polymerizing factor 2)
- PIEZO1 (piezo type mechanosensitive ion channel component 1 (Er blood group))
- COLGALT1 (collagen beta(1-O)galactosyltransferase 1)
- OGFR (opioid growth factor receptor)
- HGS (hepatocyte growth factor-regulated tyrosine kinase substrate)
- ATG2A (autophagy related 2A)
- ANKRD13D (ankyrin repeat domain 13D)
- RNPEPL1 (arginyl aminopeptidase like 1)
- HELZ2 (helicase with zinc finger 2)
- PXN (paxillin)
- SIRT7 (sirtuin 7)
- TMUB2 (transmembrane and ubiquitin like domain containing 2)
- SLC12A9 (solute carrier family 12 member 9)
- MED25 (mediator complex subunit 25)
- TRADD (TNFRSF1A associated via death domain)
- GBA1 (glucosylceramidase beta 1)
- PNPLA6 (patatin like domain 6, lysophospholipase)
- ARAP1 (ArfGAP with RhoGAP domain, ankyrin repeat and PH domain 1)
- LRCH4 (leucine rich repeats and calponin homology domain containing 4)
- MFSD12 (major facilitator superfamily domain containing 12)
- DTX2 (deltex E3 ubiquitin ligase 2)
